Organism: Xenopus laevis
Source: Alliance of Genome Resources disease annotations
Evidence codes: IEA electronic annotation

Associated genes (1):
- tmem216.L (transmembrane protein 216 L homeolog): implicated via orthology, IEA based on TMEM216 (Hsa)

Disease: Joubert Syndrome 2
A Joubert syndrome characterized by molar tooth sign on brain MRI, hypotonia, developmental delay, oculomotor apraxia, and breathing abnormalities that has material basis in mutation in the TMEM216 gene on chromosome 11q12.2.
Identifier: DOID:0110988
Synonyms: Cerebellooculorenal syndrome 2; CORS2; JBTS2; JOUBERT SYNDROME TYPE 2
Parent terms: is a Joubert syndrome; is a cystic kidney disease; is a Eye Abnormalities
